Set: Mesothelioma_cell_line
Species: Homo sapiens
Database: Enrichr library Jensen TISSUES
Set type: genes or proteins expressed in a tissue or cell type
Resource: http://tissues.jensenlab.org/

Genes (9):
AKT1, BCL2L1, CASP3, HSA-MIR-29C-5P, MCL1, MSLN, NF2, POLA2, SNORD143
